# GZMK

Organism: Homo sapiens
Source: Harmonizome dataset Pathway Commons Protein-Protein Interactions
Set type: interacting protein
Association: protein-protein associations from low-throughput or high-throughput protein-protein interaction data
Measurement: association by data aggregation

granzyme K (granzyme 3; tryptase II). This gene product is a member of a group of related serine proteases from the cytoplasmic granules of cytotoxic lymphocytes. Cytolytic T lymphocytes (CTL) and natural killer (NK) cells share the remarkable ability to recognize, bind, and lyse specific target cells. They are thought to protect their host by lysing cells bearing on their surface 'nonself' antigens, usually peptides or proteins resulting from infection by intracellular pathogens. The protein described here lacks consensus sequences for N-glycosylation present in other granzymes. [provided by RefSeq, Jul 2008] (NCBI Entrez Gene Database, 3003)

Genes (12):
- SET (SET nuclear proto-oncogene)
- UFD1 (ubiquitin recognition factor in ER associated degradation 1)
- NPLOC4 (NPL4 homolog, ubiquitin recognition factor)
- APEX1 (apurinic/apyrimidinic endodeoxyribonuclease 1)
- HMGB2 (high mobility group box 2)
- HNRNPK (heterogeneous nuclear ribonucleoprotein K)
- GOLGA2 (golgin A2)
- ACTG1 (actin gamma 1)
- VCP (valosin containing protein)
- LIG4 (DNA ligase 4)
- PNKP (polynucleotide kinase 3'-phosphatase)
- TUBB3 (tubulin beta 3 class III)

Link: http://www.ncbi.nlm.nih.gov/gene/3003
